# LINC02174

Organism: Homo sapiens
Source: Enrichr library lncHUB lncRNA Co-Expression
Set type: genes whose expression correlates most with the named gene across public RNA-seq samples
Resource: https://amp.pharm.mssm.edu/lnchub/

Genes (100):
CRLF2, WDFY2, STARD9, MED13L, MAN1A1, TTC24, HBG1, SELL, KMT2D, PAN3, RAB37, MPL, SLC12A6, IKZF1, ETV6, INPP5D, TEX52, TUT4, ADGRE2, HBG2, ZNF852, NPIPB5, RUNX1, NCKAP1L, NPIPB8,
CSF3R, SYNE3, FAM186B, ANKRD44, TFEC, DENND3, MPHOSPH9, OR2AK2, TAS2R46, TSSK3, TEC, ATG16L2, NKTR, MYCBP2, ARID1B, CEACAM4, CLEC9A, HEMGN, OR2L2, OR2L5, BTBD18, FLT3, CLEC12B, KCNA3, CIITA,
GLIPR1, FAM229A, RCSD1, TNRC6B, TAS2R9, LRRC70, LRRC37A, KMT2A, AGO4, VPS13C, HTR1F, NPIPB9, PIKFYVE, ANKRD28, HSF5, PARP15, MDM4, RUNX2, S100Z, CD69, TCEANC2, PIK3CG, CD34, OR2L3, OR2L8,
TAS2R10, BTK, COL24A1, BIN2, CDK6, GAPT, CNTRL, PHIP, DYNLT5, DOCK8, IRGM, TSSK4, UBASH3B, MIS18BP1, SATB1, PRKCB, CCDC200, DNTT, GABRR2, UBA7, SCML2, SUMO4, CLEC12A, ITGA4, OGT
